IRX2-DT (Homo sapiens): relations recorded in curated interaction databases

IRX2-DT interacts with CIDEB (IntAct/BioGRID) [PMID 32296183].